Organism: Homo sapiens
Source: TISSUES (Jensen lab), knowledge channel; confidence from 1 to 5
Aspect: BrendaTissueOBO

Genes annotated directly: confidence 4, UniProtKB-RC (33):
- AHNAK2 (AHNAK nucleoprotein 2)
- APOBEC3H (apolipoprotein B mRNA editing enzyme catalytic subunit 3H)
- ASCC1 (activating signal cointegrator 1 complex subunit 1)
- ATG16L2 (autophagy related 16 like 2)
- ATP6V0A2 (ATPase H+ transporting V0 subunit a2)
- CCRL2 (C-C motif chemokine receptor like 2)
- CD164 (CD164 molecule)
- CHRDL1 (chordin like 1)
- CSNK1G3 (casein kinase 1 gamma 3)
- CXCL11 (C-X-C motif chemokine ligand 11)
- CXCR3 (C-X-C motif chemokine receptor 3)
- DNM2 (dynamin 2)
- FRMD5 (FERM domain containing 5)
- HOOK3 (hook microtubule tethering protein 3)
- KIAA1549L (KIAA1549 like)
- MACIR (macrophage immunometabolism regulator)
- MAPKAP1 (MAPK associated protein 1)
- MTDH (metadherin)
- NEMF (nuclear export mediator factor)
- PGM1 (phosphoglucomutase 1)
- PKM (pyruvate kinase M1/2)
- PRMT1 (protein arginine methyltransferase 1)
- RIN1 (Ras and Rab interactor 1)
- RIN2 (Ras and Rab interactor 2)
- SACS (sacsin molecular chaperone)
- SNAP47 (synaptosome associated protein 47)
- TGFBR2 (transforming growth factor beta receptor 2)
- TP53 (tumor protein p53)
- TRIM34 (tripartite motif containing 34)
- TRIM6 (tripartite motif containing 6)
- TXNRD1 (thioredoxin reductase 1)
- ZGRF1 (zinc finger GRF-type containing 1)
- ZNF660 (zinc finger protein 660)

Term: glia
The delicate network of branched cells and fibers that supports the tissue of the central nervous system.
Identifier: BTO:0000524
Parent terms: part of brain; part of spinal cord
Child terms with annotated genes: microglia (1); macroglia (26); glial cell (33); astroglia (26)
